Organism: Homo sapiens
Source: miEAA, miRTarBase mature

microRNAs (15):
hsa-miR-375-3p, hsa-miR-484, hsa-miR-4495, hsa-miR-6077, hsa-miR-548az-5p, hsa-miR-30a-5p, hsa-miR-24-3p, hsa-miR-6079, hsa-miR-7-5p, hsa-miR-320a-3p, hsa-miR-615-3p, hsa-miR-548t-5p, hsa-miR-548n, hsa-miR-7850-5p, hsa-miR-561-3p

microRNA set: LSM12
